TG(22:2(13Z,16Z)/20:2n6/18:3(9Z,12Z,15Z))
Homo sapiens, Harmonizome dataset HMDB Metabolites of Enzymes

Link: http://www.hmdb.ca/metabolites/HMDB54514
Set type: metabolite
Association: protein-metabolite associations by manual literature curation
Measurement: association by literature curation

Genes (34):
- CES1 (carboxylesterase 1)
- CPT1B (carnitine palmitoyltransferase 1B)
- APOB (apolipoprotein B)
- PNLIPRP1 (pancreatic lipase related protein 1)
- MOGAT3 (monoacylglycerol O-acyltransferase 3)
- DGAT1 (diacylglycerol O-acyltransferase 1)
- MGLL (monoglyceride lipase)
- PNLIP (pancreatic lipase)
- APOE (apolipoprotein E)
- CEL (carboxyl ester lipase)
- LIPE (lipase E, hormone sensitive type)
- CD36 (CD36 molecule (CD36 blood group))
- MOGAT2 (monoacylglycerol O-acyltransferase 2)
- CPT1A (carnitine palmitoyltransferase 1A)
- MOGAT1 (monoacylglycerol O-acyltransferase 1)
- LIPC (lipase C, hepatic type)
- APOA1 (apolipoprotein A1)
- CETP (cholesteryl ester transfer protein)
- DGAT2 (diacylglycerol O-acyltransferase 2)
- P4HB (prolyl 4-hydroxylase subunit beta)
- CPT2 (carnitine palmitoyltransferase 2)
- PNPLA3 (patatin like domain 3, 1-acylglycerol-3-phosphate O-acyltransferase)
- APOA4 (apolipoprotein A4)
- SLC27A1 (solute carrier family 27 member 1)
- PNPLA4 (patatin like domain 4, phospholipase and triacylglycerol lipase)
- APOA5 (apolipoprotein A5)
- MTTP (microsomal triglyceride transfer protein)
- PNLIPRP2 (pancreatic lipase related protein 2 (gene/pseudogene))
- LIPA (lipase A, lysosomal acid type)
- PLB1 (phospholipase B1)
- APOC3 (apolipoprotein C3)
- LIPF (lipase F, gastric type)
- LIPG (lipase G, endothelial type)
- LPL (lipoprotein lipase)
